Organism: Homo sapiens
Source: GenCC gene-disease validity submissions

Genes (1):
- ACADSB (acyl-CoA dehydrogenase short/branched chain): moderate (autosomal recessive, Ambry Genetics); definitive (autosomal recessive, ClinGen) PMID:11013134 PMID:12837870; strong (autosomal recessive, Labcorp Genetics (formerly Invitae)) PMID:20547083 PMID:26284228; supportive (autosomal recessive, Orphanet) PMID:20547083; 1 more

Disease: 2-methylbutyryl-CoA dehydrogenase deficiency
Identifier: MONDO:0012392
